# TIMM9

Organism: Homo sapiens
Source: miEAA, miRTarBase mature

microRNAs (2):
- hsa-let-7b-5p
- hsa-miR-30a-5p
